Organism: Mus musculus
Source: miEAA, GO Annotations indirect mature

microRNAs (1):
- mmu-miR-324-3p

microRNA set: cellular response to glial cell derived neurotrophic factor (GO:1990792)
